# chronic lymphocytic leukemia

Organism: Homo sapiens
Source: Rat Genome Database disease ontology annotations
Further genes annotated only to more specific terms: 701
Evidence codes: HEP high-throughput expression pattern; IAGP association of genotype and phenotype; IDA direct assay; IEP expression pattern; ISO sequence orthology

A lymphocytic leukemia characterized by over production of B-cells and their accumulation in bone marrow and blood.

Genes annotated directly (13):
- AK3 (adenylate kinase 3): IEP PMID:27078856
- IL5 (interleukin 5): IEP PMID:21911837
- MIR21 (microRNA 21): IEP PMID:29658610
- MIR155 (microRNA 155): IEP PMID:29658610
- PTPN22 (protein tyrosine phosphatase non-receptor type 22): IEP PMID:22569400 | susceptibility, IAGP PMID:23287625
- STAT3 (signal transducer and activator of transcription 3): IEP PMID:29658610
- CD79B (CD79b molecule): IAGP PMID:10753858; IEP PMID:10090943; IEP PMID:10329919; 2 more
- CD40LG (CD40 ligand): IEP PMID:9450802
- MYC (MYC proto-oncogene, bHLH transcription factor): disease progression, IEP PMID:20956327
- IRF4 (interferon regulatory factor 4): IAGP PMID:20123861; IAGP PMID:20731705; IAGP PMID:21791429; 1 more | disease progression, IAGP PMID:20090783; ISO PMID:23897826
- PON1 (paraoxonase 1): susceptibility, IAGP PMID:26254371
- CD86 (CD86 molecule): IDA PMID:23154584
- ARHGAP44 (Rho GTPase activating protein 44): HEP PMID:36595475

Identifier: DOID:1040
Synonyms: B-cell chronic lymphocytic leukaemia; chronic lymphatic leukaemia; chronic lymphatic leukemia; chronic lymphocytic leukaemia; chronic lymphoid leukemia; CLL
Parent terms: is a lymphoma; is a lymphoid leukemia
Child terms with annotated genes: T-cell large granular lymphocyte leukemia (2); prolymphocytic leukemia (4); hairy cell leukemia (4); chronic lymphocytic leukemia/small lymphocytic lymphoma (631); B-Cell Chronic Lymphocytic Leukemia (70)
